DNDI1417614
Homo sapiens, DGIdb

Targets (15):
- XBP1 (X-box binding protein 1): DTC
- CBX1 (chromobox 1): DTC
- ATAD5 (ATPase family AAA domain containing 5): DTC
- HSP90AA1 (heat shock protein 90 alpha family class A member 1): DTC
- MAPT (microtubule associated protein tau): DTC
- HTT (huntingtin): DTC
- EHMT2 (euchromatic histone lysine methyltransferase 2): DTC
- IDH1 (isocitrate dehydrogenase (NADP(+)) 1): DTC
- VDR (vitamin D receptor): DTC
- KDM4A (lysine demethylase 4A): DTC
- BAZ2B (bromodomain adjacent to zinc finger domain 2B): DTC
- GMNN (geminin DNA replication inhibitor): DTC
- ATXN2 (ataxin 2): DTC
- POLI (DNA polymerase iota): DTC
- MPI (mannose phosphate isomerase): DTC
